Gene set: cingulate gyrus, retrosplenial part, left, inferior bank of gyrus
Species: Homo sapiens
Database: Harmonizome dataset Allen Brain Atlas Adult Human Brain Tissue Gene Expression Profiles
Set type: tissue
Association: gene-tissue associations by differential expression of gene across tissues
Measurement: gene expression by microarray

High expression (167):
GLP2R, CSN1S1, LINC02880, CDK1, RAC1, ATP6V1B1, OR52K2, TAF1D, PEX14, LGMN, ELAC2, ABO, SPAG7, IL36B, ID2, CMTM1, IAH1, DDB1, PRMT5, PHB1, BCL7B, LOC254028, UBE2M, C19orf47, RNF32-DT,
LOC643441, LOC728327, ADCK1, MICOS10, CLUL1, PTTG3P, PTTG2, RPF2, GPI, TMEM9, UROD, IFT25, TARP, ATP5F1E, UNC5CL, KRR1, ATP5MC1P5, CKAP5, ARL4A, TRIM41, RPL31, ASMT, ARMC10, EIF3C, LOC283788,
DTX4, TM7SF3, NSA2, MAEL, LOC284441, MYOM2, SMKR1, COMMD9, ANKRD37, AIMP2, PTTG1, NOMO1, COPS7A, CZIB, VSTM1, TYR, RPL31P11, FN3KRP, EIF3CL, TTTY4B, EDARADD, PPIAL4G, NLRP2, GAS2L3, SEC24D,
WNT16, PAAF1, LOC100288570, FETUB, ARF1, UBE2Z, ATG13, LINC00552, NAA20, BPNT1, SLC25A26, C2orf69, FCRLB, GABARAPL3, ZMYND19, TYW5, ACTG1, METTL21C, DAGLB, MTX1, CFAP20, GABARAPL1, DCTN6, PDLIM1, HHIPL2,
MLF2, TAGLN3, SPIC, SRR, PPP2R3C, HK1, SNAP47, PSMD3, TAF9, EFNA3, VKORC1L1, SMCO2, DCK, CDC123, TUBAP2, COG8, SGCG, FBXO10, OAZ1, ANXA8, LOC440895, BAG4, CTSD, NEDD8, PSMG1,
AMN1, BNIP3L, PMM1, DYNC2I1, DHRS11, HIGD1A, EI24, GET3, DKK3, ATG4B, LAIR2, ARPC4, BTBD2, POLR2K, NDUFC2, MDH2, ZFP64, PPA2, LPAR3, MRPL16, SOHLH2, CHCHD1, DCBLD1, GRB2, CCNYL1,
KRT83, RPA2, TMEM203, ENO1, GBA1LP, FBXO16, TTC9, NUDT9, CMSS1, GRIK4, ENSAP3, EMC4, AP2M1, MRPL18, CCDC149, PIN4, GPR21

Low expression (474):
AOC1, SPATA31E1, GAL3ST4, H2BC7, TMPRSS9, ZNF845, FAM222B, H1-4, UPK3B, PROM2, TERT, SMTNL2, ZNF843, GPR39, SIAH1, LEFTY2, TXLNGY, PRSS42P, MPZ, DPEP1, ASMTL-AS1, H2BC13, CXCR3, H2BC26, H1-2,
HDHD5-AS1, CEL, RREB1, KRT38, LMX1B, H2BC6, RPS4Y2, SLC19A4P, KRTAP4-3, ZNF570, SPATC1L, PRLH, LGALS7, NRTN, PLEKHF2, NAPRT, ALKAL1, KRTAP10-7, CCL5, C16orf78, H3C4, LCE2A, NUTM2D, SPDYE2, ADAMTSL4,
NLRP6, PALD1, WNT8A, OXT, LHB, H2BC17, LOC644762, APOC4, NFATC2, SRPX2, PRSS57, TREX1, LINC00339, KRT17P5, OR2H2, LOC392264, KRTAP5-2, H2BC10, ANGPT2, IFT20, MAGEC2, CCR10, H3C7, H2AB2, CYB561D1,
POM121C, H3C10, TGIF2, NBR2, ARID1B, NTN1, C11orf21, LINC00663, GPR35, RAB20, FZD9, GPR75, NEBL, CXCL8, BATF, PTPN6, ZNF264, ZNF718, USP9Y, SPMIP9, H2BC14, HCN4, DDX3Y, HDGF, POLR2J,
KDM5D, TNFRSF13C, ANKEF1, LOC100130256, LCK, UBTD2, KIF26B, CDR1, S1PR1, H2BC11, INTS1, INCA1, H2BC9, SDC1, VCF1, SP3, GJA10, CNOT1, LOC729887, ZNF778, ZNF746, STX11, ORMDL3, SHC1, PCDHB13,
TMEM102, IGFLR1, NPFFR1, LOC441455, LGALS2, GPR148, METTL4, USHBP1, TTTY15, SLC12A9, H2AC1, TNFRSF12A, ATXN1L, H4C9, ITGAL, SPNS3, LYZL6, EIF5A, RBMY1A3P, LOC439933, POLR1G, INTS12, SLC6A5, CLDN9, IGLL1,
ZNF70, OR1E1, H2AC13, COL1A1, PAX5, TRIOBP, ZNF385A, LOC100129917, H2AC20, CCDC187, OPN1SW, CCDC73, ATP1B2, PHF7, ART5, KCNK17, RUBCNL, GSTM2P1, H2AC12, IL20RB, SCARNA17, ZNF462, SLC34A2, INHBA, RCC1,
CASP16P, MTMR8, OCLN, SDE2, FOXI3, GTF2IP1, GOLGA8EP, KISS1, LINC00261, BMP1, ZNF808, PVRIG, COL1A2, LONRF3, WASHC2A, SP6, PLA1A, TMEM89, CUBN, TCN1, AGRP, CASKIN1, CBX5, ZNF701, TRDMT1,
GPBAR1, RYR1, LINC00997, LOC284072, SH2B2, S100A4, ANKLE1, NUAK2, ADAT3, HSPB9, KRTAP12-3, H3C2, DEFB4A, PTGES2-DT, ALDH16A1, GPC3, FCF1, F2RL3, STIMATE, MAGEB16, CDH23, IL1R1, PYGO1, GABRP, METTL2A,
ARSI, OR6X1, FLJ33534, ZNF317, PCDHA3, NLGN4Y, GDF11, IL17A, ZCCHC3, PGRMC2, NFE2L2, F2RL1, KHSRP, DTX2, ACAP2, KIF4A, SLC16A5, TTTY10, ZNF30, OXLD1, PLA2G5, POLR2A, GSTM1, HBBP1, TP53,
BTBD17, MECP2, POLD1, ADAM12, SDC2, PLEC, ABCA4, RUNX1-IT1, ZNF367, OR1F1, POPDC2, RAB27A, MCCD1, KLHL11, SEMA4B, KCNRG, FUBP3, NLRP4, TCF3, RAB38, GPR150, HCG4B, BRF1, PLCB3, LPIN3,
GTF2B, SPRYD4, ZMIZ1, KRT6C, RNF135, LEMD2, RORC, CYP2F1, OR4F21, PRR23B, TLNRD1, POMP, TRIT1, ACSF2, OS9, HSPB2, AQP5, CDKN2A, RBMS2, LIX1L, GJA9, ANGPTL2, TXLNA, BMF, CPN1,
VAMP5, TRIM64EP, HSBP1L1, PROCA1, TGFB1, ELOB, ATF7IP, LRRC37B, LTB, ZNF181, MAML2, ZFAND6, POU2F2, SPATC1, PROSER2, NEDD4, WWOX, CST2, ACIN1, CD99, SLC49A3, H2BC3, FABP1, KRTAP19-7, LYPD2,
SMARCE1, TAF1L, APC2, TRABD, IRX1, YIF1B, GALP, NUP93, SEMG2, CCDC71, SLC8B1, OTUD7A, LOC390705, CEBPG, PNN, ELOVL3, MMGT1, LOC646719, FERD3L, PML, ABCG1, PI3, KCND1, LENEP, TRHR,
KIRREL1, MAX, MIER3, GPR107, RLN2, MYCBPAP, FAM174C, HAMP, PDE5A, TBX6, OPLAH, DNAAF3, LINC00921, RAVER1, H4C16, ZNF41, FAM182B, SF3B4, KLF1, ZNF423, TPTEP1, NXN, ZNF606, FGFR1, ZNF683,
CROT, DDX31, ZNF394, NHERF1, NUCKS1, OR8G2P, VWA5B1, ASCC3, ENPP7, OMP, NXNL1, NATD1, LAMB2, IRF1, NOTCH2NLA, KRTAP10-10, ZBED1, COL6A1, DEFB124, SPANXA2-OT1, C1QC, RGS8, SPART-AS1, GZMA, UFSP1,
OR6C74, GIGYF2, ZNF81, FOXN4, CLDND2, ARPIN, H2AC17, STEAP3, EPS8L1, DCAF4L2, CDKN2A-AS1, RBBP9, CALCB, RTL1, HNRNPL, LIM2, H2BC15, TIGD4, OR1I1, BTN2A3P, ERN2, PHF12, PAX1, GDNF, HPX-2,
GSDMD, PLEKHG7, ARHGAP31, OR6W1P, RUVBL1, FYTTD1, LOC400553, PDP2, CCDC157, SHOX2, SS18, KRTAP4-5, LRRC4B, PCDHGB2, MAP2K7, TMED10, PPP1R18, PSD2, LINGO4, C20orf144, H2AC16, GGTLC2, OR10H1, CLCNKB, GTF2I,
C8orf88, SPANXN5, PCNX3, BTN3A2, CASP9, AGAP2-AS1, ZFP3, IRAK2, PHKA1, PLEKHN1, TACC3, AHCYL1, TNRC18, TRIM65, VN1R2, C16orf90, SCT, ELOVL2, TRIM69, LOC100130100, SHISA6, MIER2, DEFB128, PCDHGA3
